Organism: Homo sapiens
Source: Human Phenotype Ontology gene annotations

Genes with this phenotype in their diseases (46):
- ABCA4 (ATP binding cassette subfamily A member 4): severe early-childhood-onset retinal dystrophy (OMIM:248200); Stargardt disease (ORPHA:827, very frequent); retinitis pigmentosa 19 (OMIM:601718)
- ALDH3A2 (aldehyde dehydrogenase 3 family member A2): Sjogren-Larsson syndrome (OMIM:270200, 5/9)
- ALMS1 (ALMS1 centrosome and basal body associated protein): Alström syndrome (ORPHA:64, frequent); Severe early-childhood-onset retinal dystrophy (ORPHA:364055, occasional)
- ATF6 (activating transcription factor 6): Achromatopsia (ORPHA:49382, very rare)
- BEST1 (bestrophin 1): autosomal recessive bestrophinopathy (OMIM:611809)
- CABP4 (calcium binding protein 4): Severe early-childhood-onset retinal dystrophy (ORPHA:364055, occasional)
- CDHR1 (cadherin related family member 1): cone-rod dystrophy 15 (OMIM:613660)
- CFAP20 (cilia and flagella associated protein 20): retinitis pigmentosa 107 (OMIM:621587, 5/5)
- CNGA3 (cyclic nucleotide gated channel subunit alpha 3): Achromatopsia (ORPHA:49382, very rare)
- CNGB3 (cyclic nucleotide gated channel subunit beta 3): Achromatopsia (ORPHA:49382, very rare); Stargardt disease (ORPHA:827, very frequent)
- CRX (cone-rod homeobox): cone-rod dystrophy 2 (OMIM:120970, 1/1)
- CYP4V2 (cytochrome P450 family 4 subfamily V member 2): Bietti crystalline dystrophy (ORPHA:41751, frequent)
- ELOVL4 (ELOVL fatty acid elongase 4): Stargardt disease (ORPHA:827, very frequent)
- GNAT2 (G protein subunit alpha transducin 2): Achromatopsia (ORPHA:49382, very rare)
- IDH3A (isocitrate dehydrogenase (NAD(+)) 3 catalytic subunit alpha): retinitis pigmentosa 90 (OMIM:619007)
- IDH3G (isocitrate dehydrogenase (NAD(+)) 3 non-catalytic subunit gamma): retinitis pigmentosa 99 (OMIM:301148, 4/4)
- IFT43 (intraflagellar transport 43): retinitis pigmentosa 81 (OMIM:617871, 2/4)
- IMPG2 (interphotoreceptor matrix proteoglycan 2): retinitis pigmentosa 56 (OMIM:613581, 10/12)
- KCNJ13 (potassium inwardly rectifying channel subfamily J member 13): Severe early-childhood-onset retinal dystrophy (ORPHA:364055, occasional)
- KIAA1549 (KIAA1549): retinitis pigmentosa 86 (OMIM:618613, 2/3)
- LCA5 (lebercilin LCA5): Severe early-childhood-onset retinal dystrophy (ORPHA:364055, occasional)
- LRAT (lecithin retinol acyltransferase): Severe early-childhood-onset retinal dystrophy (ORPHA:364055, occasional)
- MFRP (membrane frizzled-related protein): isolated microphthalmia 5 (OMIM:611040, 1/1)
- OFD1 (OFD1 centriole and centriolar satellite protein): retinitis pigmentosa 23 (OMIM:300424, 2/2)
- OTX2 (orthodenticle homeobox 2): Severe early-childhood-onset retinal dystrophy (ORPHA:364055, occasional)
- PDE6C (phosphodiesterase 6C): Achromatopsia (ORPHA:49382, very rare)
- PDE6H (phosphodiesterase 6H): Achromatopsia (ORPHA:49382, very rare)
- PNPLA6 (patatin like domain 6, lysophospholipase): Boucher-Neuhauser syndrome (OMIM:215470, 1/1)
- PROM1 (prominin 1): retinal macular dystrophy type 2 (OMIM:608051); Stargardt disease (ORPHA:827, very frequent)
- PRPF6 (pre-mRNA processing factor 6): retinitis pigmentosa 60 (OMIM:613983, 1/1)
- PRPH2 (peripherin 2): Stargardt disease (ORPHA:827, very frequent); Severe early-childhood-onset retinal dystrophy (ORPHA:364055, occasional)
- RDH11 (retinol dehydrogenase 11): retinitis pigmentosa-juvenile cataract-short stature-intellectual disability syndrome (OMIM:616108, 3/3)
- RDH8 (retinol dehydrogenase 8): Stargardt disease 5 (OMIM:621259, 1/1)
- RLBP1 (retinaldehyde binding protein 1): Bothnia retinal dystrophy (ORPHA:85128, occasional)
- RPE65 (retinoid isomerohydrolase RPE65): Severe early-childhood-onset retinal dystrophy (ORPHA:364055, occasional)
- RPGR (retinitis pigmentosa GTPase regulator): Achromatopsia (ORPHA:49382, very rare); X-linked cone-rod dystrophy 1 (OMIM:304020)
- RS1 (retinoschisin 1): X-linked retinoschisis (ORPHA:792, frequent); X-linked retinoschisis (OMIM:312700, frequent)
- SAMD7 (sterile alpha motif domain containing 7): macular dystrophy with or without cone dysfunction (OMIM:620762, 1/8)
- SNRNP200 (small nuclear ribonucleoprotein U5 subunit 200): retinitis pigmentosa 33 (OMIM:610359)
- SPATA7 (spermatogenesis associated 7): Severe early-childhood-onset retinal dystrophy (ORPHA:364055, occasional)
- TIMP3 (TIMP metallopeptidase inhibitor 3): Sorsby fundus dystrophy (ORPHA:59181, occasional)
- TLCD3B (TLC domain containing 3B): cone-rod dystrophy 22 (OMIM:619531, 1/4)
- TOPORS (TOP1 binding arginine/serine rich protein, E3 ubiquitin ligase): retinitis pigmentosa 31 (OMIM:609923)
- TRNT1 (tRNA nucleotidyl transferase 1): retinitis pigmentosa and erythrocytic microcytosis (OMIM:616959)
- TUB (TUB bipartite transcription factor): retinal dystrophy and obesity (OMIM:616188, 1/1)
- VCAN (versican): Wagner disease (OMIM:143200)

Further genes annotated to more specific terms (3):
C1QTNF5, NRL, ZNF408

Phenotype: Retinal pigment epithelial atrophy
A nonspecific term denoting wasting, especially as a result of degeneration, of the retinal pigment epithelium (RPE).
Identifier: HP:0007722
Parent terms: is a Retinal atrophy
Child terms with annotated genes: Patchy atrophy of the retinal pigment epithelium (4)
